Disease: Heart Failure, Diastolic
Species: Homo sapiens
Database: Comparative Toxicogenomics Database
Identifier: MESH:D054144

Marker or mechanism genes (34):
- ADRA1D (adrenoceptor alpha 1D): PMID 29556499
- AKIP1 (A-kinase interacting protein 1): PMID 29556499
- ALOX15 (arachidonate 15-lipoxygenase): PMID 29556499
- ANKRD23 (ankyrin repeat domain 23): PMID 29556499
- APLN (apelin): PMID 29556499
- CDC25B (cell division cycle 25B): PMID 29556499
- COL4A1 (collagen type IV alpha 1 chain): PMID 29556499
- COL6A1 (collagen type VI alpha 1 chain): PMID 29556499
- COL8A1 (collagen type VIII alpha 1 chain): PMID 29556499
- CREG1 (cellular repressor of E1A stimulated genes 1): PMID 29556499
- CXCL3 (C-X-C motif chemokine ligand 3): PMID 29556499
- CYRIB (CYFIP related Rac1 interactor B): PMID 29556499
- ELK3 (ETS transcription factor ELK3): PMID 29556499
- EPN3 (epsin 3): PMID 29556499
- FHL1 (four and a half LIM domains 1): PMID 29556499
- FIBIN (fin bud initiation factor homolog): PMID 29556499
- FXYD3 (FXYD domain containing ion transport regulator 3): PMID 29556499
- HAMP (hepcidin antimicrobial peptide): PMID 29556499
- KANK2 (KN motif and ankyrin repeat domains 2): PMID 29556499
- KLF9 (KLF transcription factor 9): PMID 29556499
- MS4A6A (membrane spanning 4-domains A6A): PMID 29556499
- MYH6 (myosin heavy chain 6): PMID 29556499
- MYH7 (myosin heavy chain 7): PMID 29556499
- NPPA (natriuretic peptide A): PMID 29556499
- NUPR1 (nuclear protein 1, transcriptional regulator): PMID 29556499
- PIK3IP1 (phosphoinositide-3-kinase interacting protein 1): PMID 29556499
- PLXND1 (plexin D1): PMID 29556499
- PTP4A2 (protein tyrosine phosphatase 4A2): PMID 29556499
- PTPN3 (protein tyrosine phosphatase non-receptor type 3): PMID 29556499
- SFRP1 (secreted frizzled related protein 1): PMID 29556499
- SIPA1L1 (signal induced proliferation associated 1 like 1): PMID 29556499
- TRDN (triadin): PMID 29556499
- WDR45 (WD repeat domain 45): PMID 29556499
- ZFP532: PMID 29556499
